Structure: cuticle
Species: Caenorhabditis elegans
Database: Alliance of Genome Resources curated wild-type expression
Description: a rigid external coating which is secreted by the hypodermis, seam and some transitional epithelial cells which covers the outer body, the major openings  into the body cavity from the exterior, and two large sensory bristles, the male spicules.  The cuticle of the spicules, the hook,  and of some portions of the spicule channels is especially rigid and is probably sclerotized.  Similar sclerotic features are occasionally noted in the ventral surface of the male tail fan.
Identifier: WBbt:0005755
Parent terms: is a extracellular component; part of epithelial system
Child terms with annotated genes: cuticular ala (7)

Genes expressed here (26):
- cpl-1 (Cathepsin L-like): (Nematoda Life Stage, in situ reporter) PMID:11707440
- nspb-12 (Nematode Specific Peptide family, group B): (Nematoda Life Stage, in situ reporter) PMID:36259463
- idpb-3 (Intrinsically Disordered Protein, class B): (Nematoda Life Stage, in situ reporter) PMID:36259463
- dpy-7 (Cuticle collagen dpy-7): (Nematoda Life Stage, immunohistochemistry) PMID:17586485
- daf-6 (SSD domain-containing protein): (Nematoda Life Stage, in situ reporter) PMID:16480708
- bli-1 (Cuticle collagen bli-1): (adult Ce, expression assay) PMID:37980413; (L4 larva Ce, expression assay) PMID:37980413
- cut-1 (Cuticlin-1): (dauer larva Ce, immunohistochemistry) PMID:9774538
- col-120 (Nematode cuticle collagen N-terminal domain-containing protein): (Nematoda Life Stage, in situ reporter) PMID:38177158
- nas-37 (Zinc metalloproteinase nas-37): (Nematoda Life Stage, in situ reporter) PMID:15539494
- lon-3 (Cuticle collagen lon-3): (Nematoda Life Stage, in situ reporter) PMID:12524338
- srp-2 (Serpin domain-containing protein): (Nematoda Life Stage, in situ reporter) PMID:14739286
- idpa-3 (Glycine Rich Secreted Protein): (Nematoda Life Stage, in situ reporter) PMID:36259463
- abu-14 (Activated in Blocked Unfolded protein response): (L4-adult molt Ce, in situ reporter) PMID:25361578; (L4 larva Ce, in situ reporter) PMID:25361578; 1 more
- bli-2 (Nematode cuticle collagen N-terminal domain-containing protein): (Nematoda Life Stage, expression assay) PMID:37980413
- noah-1 (uncharacterized protein): (Nematoda Life Stage, expression assay) PMID:37129010
- col-19 (Cuticle collagen 19): (Nematoda Life Stage, in situ reporter) PMID:12619137
- mlt-8 (uncharacterized protein): (Nematoda Life Stage, in situ reporter) PMID:35367457
- daf-42 (Mucin-5AC;Prion-like-(Q/N-rich)-domain-bearing protein;Proline-rich protein 36-like): (dauer larva Ce, in situ reporter) PMID:37216205
- rbc-1 (RAVE complex protein Rav1 C-terminal domain-containing protein): (Nematoda Life Stage, in situ reporter) PMID:16480708
- idpc-1 (EB domain-containing protein): (Nematoda Life Stage, expression assay) PMID:36259463
- fipr-4 (FIP (Fungus-Induced Protein) Related): (Nematoda Life Stage, in situ reporter) PMID:36259463
- cln-3.1 (Battenin): (Nematoda Life Stage, in situ reporter) PMID:16435200
- mai-1 (ATPase inhibitor mai-1, mitochondrial): (Nematoda Life Stage, in situ reporter) PMID:28829773
- cpz-1 (Cathepsin Z-1): (Nematoda Life Stage, in situ reporter) PMID:11685900
- bli-6 (Nematode cuticle collagen N-terminal domain-containing protein): (Nematoda Life Stage, expression assay) PMID:37980413
- srap-1 (Apple domain-containing protein): (Nematoda Life Stage, in situ reporter) PMID:23733356

Further genes annotated to more specific terms (3):
- ptr-4 (SSD domain-containing protein)
- tes-1 (uncharacterized protein)
- dac-1 (Dachshund homolog dac-1)
